TCF7L1 (transcription factor 7 like 1)
Homo sapiens, ChEA3 tissue library, cervix

Content: genes co-expressed with the factor in samples of this tissue

Co-expressed genes (300):
TWSG1, EHD3, PCDHGC3, ANTXR2, SRPX, HS3ST3A1, BMPR2, LHFPL6, PCDHGB5, DKK1, MACROH2A2, EDNRA, ZSCAN23, CCDC8, DKK3, ZNF606, OSBPL8, NTM, CYYR1, ZNF879, ZNF354C, WASF3, ZNF287, SLC4A3, DZIP1,
ELK3, SYT1, ADD1, MYO1D, MAP4K4, EVC2, GALNT5, RADX, PCDHGC5, NUDT11, CDC42EP5, TRAM1L1, PCDHGA7, MAGEE1, PTPRA, CDH20, LCA5, MMP14, PKIA, ZNF730, SGCB, FRMD6, ELOVL4, GRIP1, CAMK2N1,
CNN3, LPAR1, PCDHB6, GPR176, CCIN, ZNF491, KCTD8, TLE1, PYGB, ESM1, ZNF518B, SEPTIN11, MYO5A, C19orf18, HEBP2, CORO1C, ADH5, MYO6, C12orf75, TRPC1, PALM2AKAP2, MBOAT2, FBXO11, GNAQ, MIMS2,
KLHL4, EEA1, SPIN1, ARHGAP20, PRKG2, AMIGO2, CTD-2623N2.3, PCDHA11, NT5E, ZFP28, UBE2E3, SRPX2, CGGBP1, TMBIM1, AIDA, RPL29P19, PCDHGA9, CNTNAP3P2, APLF, MSANTD3-TMEFF1, FUT8, AKT3, RASL11B, RIN2, EIF5A2,
KATNAL1, MAP10, SNX18, PDPN, PCDHGB3, ZBTB38, KIF3C, FAM3C, ZFP36L1, TSPYL5, MAGED1, SUCO, IL13RA2, SLC66A1LP, IL17D, MCC, TMX4, CAV1, FNDC4, ZNF658B, CROT, GPR150, CPNE3, ACVR1C, CYGB,
SCOC, FAM171A1, PCDHAC1, LRATD1, NEK11, SMIM43, ZNF658, MAP4K5, ANKRD50, TCAF1, PDGFC, RNF11, ACTN1, NOL4, CHMP3, CLDN11, TMEM87B, MMP16, MICOS10-NBL1, CORO2B, RAB9B, ZNF214, SEPTIN2, ZMYND11, KCNS3,
PTPN21, SLC26A7, DSTN, MAP9, TSPAN5, TBX18, TFPI2, TRIP12, CDH13, WDFY1, CUL3, TMSB15A, SFRP1, PCDH20, EVA1A, SGMS2, JHY, GAS2, CTNND1, FBLIM1, NRP2, EXOC5, PTK7, ENC1, FBXL21P,
MTMR6, FAM90A11, GPR161, GJA1, PNMA6A, SFTPD, PRNP, TENM4, SRC, CCDC184, DYNC1I2, PRDM8, PCDHGA11, S1PR1, RAG1, IGF2BP2, SLC44A1, CLIP4, INSYN2B, CSRNP3, DNAI3, ZNF436, B3GALNT1, PTPN13, RTN4,
PPP2R5E, LL0XNC01-116E7.1, CCNY, EIF4A2P1, ASAP2, STEAP1, H2BW2, ARHGAP29, EIF4EBP2, YWHAQ, FHOD3, SH3BGRL2, C1orf21, PAK2, TPM4, RP11-810K23.10, NHLRC1, ARL4C, MAGED4, REEP3, GCNT1, F2RL1, TMX3, TRNP1, RAP2A,
TRAPPC6B, ASB2, TSHZ3, MLLT10P1, EPHB2, TPT1, RBM46, PCDHGC4, PTHLH, DNAAF9, SNAI2, TMEM171, CMTM3, RNF152, EHBP1, ZNF878, IL20RA, PCDHGA4, ATP11B, RBP1, ZNF726, LRRC63, PKIG, LAYN, RAD51AP2,
CYP39A1, NR0B1, RET, VSTM2L, CYP2J2, MAGED4B, RAB22A, RAB23, EFR3A, RND3, ZHX2, SLC38A4, LLNLR-285B5.1, EMP1, CCNI, WWTR1, SLC7A8, SLFN5, PI4K2B, AL022397.1, GPRASP2, FRMD4A, C18orf54, LRRC66, SPATA18,
MDK, KCTD10, ARL1, SMAD9, UBE2F, CCSER2, CRYM, KPNA3, CERT1, KIAA1755, PLEKHA4, ACTR2, LL0XNC01-240C2.1, JCAD, SPTLC2, HERC3, AP3S1, ZMYND12, MSANTD3, MICU3, SOX30, FAM3C2P, RGS7, SLC16A2, APCDD1L
